# somatostatin receptor activity

Organism: Drosophila melanogaster
Source: Gene Ontology annotations
Aspect: molecular function
Evidence codes: IEA electronic annotation

Combining with somatostatin to initiate a change in cell activity. Somatostatin is a peptide hormone that regulates the endocrine system by signaling via G protein-coupled somatostatin receptors. Somatostatin has two active forms produced by proteolytic cleavage: a 14 amino acid peptide (SST-14) and a 28 amino acid peptide (SST-28).

Genes annotated directly (2):
- AstC-R1 (Allatostatin C receptor 1): enables, IEA
- AstC-R2 (Allatostatin C receptor 2): enables, IEA

Identifier: GO:0004994
Synonyms: GHIH receptor activity; growth hormone-inhibiting hormone receptor activity; somatotrophin release inhibiting factor receptor activity; SRIF receptor activity; SST receptor activity
Parent terms: is a neuropeptide receptor activity
